Set: phosphatidylethanolamine metabolic process
Species: Homo sapiens
Database: Harmonizome dataset GO Biological Process Annotations 2015
Description: The chemical reactions and pathways involving phosphatidylethanolamine, any of a class of glycerophospholipids in which a phosphatidyl group is esterified to the hydroxyl group of ethanolamine. It is a major structural phospholipid in mammalian systems. It tends to be more abundant than phosphatidylcholine in the internal membranes of the cell and is an abundant component of prokaryotic membranes. (Gene Ontology, GO_0046337)
Link: http://amigo.geneontology.org/amigo/term/GO:0046337
Set type: biological process

Genes (15):
- ALOX15 (arachidonate 15-lipoxygenase)
- CEPT1 (choline/ethanolamine phosphotransferase 1)
- CHKA (choline kinase alpha)
- CHKB (choline kinase beta)
- ETNK1 (ethanolamine kinase 1)
- ETNK2 (ethanolamine kinase 2)
- LPIN1 (lipin 1)
- LPIN2 (lipin 2)
- LPIN3 (lipin 3)
- PCYT2 (phosphate cytidylyltransferase 2, ethanolamine)
- PHOSPHO1 (phosphoethanolamine/phosphocholine phosphatase 1)
- PISD (phosphatidylserine decarboxylase)
- PNPLA8 (patatin like domain 8, phospholipase A2)
- SELENOI (selenoprotein I)
- SLC27A1 (solute carrier family 27 member 1)
